neurotrophin receptor activity
Xenopus tropicalis, Gene Ontology annotations

Combining with a neurotrophin, any of a family of growth factors that prevent apoptosis in neurons and promote nerve growth, and transmitting the signal to initiate a change in cell activity.

Identifier: GO:0005030
Parent terms: is a signaling receptor activity
Child terms with annotated genes: nerve growth factor receptor activity (1); brain-derived neurotrophic factor receptor activity (1)
Aspect: molecular function
Evidence codes: IBA biological aspect of ancestor; IEA electronic annotation

Genes annotated directly (2):
- ntrk1 (neurotrophic receptor tyrosine kinase 1): enables, IEA; IBA
- ntrk3 (neurotrophic receptor tyrosine kinase 3): enables, IEA; IBA

Further genes annotated to more specific terms (2):
sort1 ntrk2
